# petal

Organism: Homo sapiens
Source: Harmonizome dataset TISSUES Text-mining Tissue Protein Expression Evidence Scores
Set type: tissue
Association: protein-tissue associations from automated text-mining of biomedical literature
Measurement: association by text-mining

The often showy flower component attached just inside the sepals; petals are usually colorful to attract pollinators. (BRENDA Tissue and Enzyme Source Ontology, BTO_0001040)

Genes (186):
MYB, GUSB, CYCS, MATK, NARS2, BOLL, FBP1, DCAF7, AP3B2, KLK15, ACO1, TOMM5, ACSL1, ZFP62, TAP2, THUMPD2, SS18L1, NFYC, PLAGL2, P4HTM, ALG6, HYI, BRWD1, GGPS1, OSBPL3,
TMPRSS11D, RSPH1, PHPT1, TCEA1, SLC25A31, HERC5, SERTAD1, ZNF675, GLYATL1, NBPF8, KLHL27, ELF2, AP3B1, EXOC7, ATP8A1, BBX, ALDH4A1, SMARCA1, SRA1, DEFA1B, DNAJC22, IDI1, CYP4A22, DEFA1, WWOX,
HPGDS, SPEG, RPS16, SEPTIN3, VILL, DGAT1, RFC3, GLRA2, ZNF85, TAF1L, LEFTY1, HTN3, NEGR1, NOBOX, COLQ, CDKN2A, FA2H, YJU2B, ACAP3, RPL22, RNASET2, AXIN2, IREB2, HMGA1, NBPF10,
DSTN, TEAD2, GPAM, TRIM37, MGAM, CIRBP, SRSF1, LEFTY2, TYR, FANCB, HAPLN1, FAU, LCN1, LGALS4, HNMT, HAO2, HAO1, CYP4A11, ATXN2, CHIA, ADGRL1, RNF112, NPW, AGO1, FEV,
SLC25A3, KHDRBS3, PRDM2, TAF1, TRIM25, CHMP2A, PFN1, MAT2A, SHKBP1, SDCBP, SLC17A7, MBNL1, DNAH8, PAF1, GLRX, HMGB2, CCND3, EIF5A, MLYCD, MCM8, MCHR1, DDB1, MAT1A, DIO1, ADH1A,
PIN1, HSPB8, PLOD1, SOD2, TRPV2, GPT, UGP2, AGL, CRYGD, RPL15, MVP, TPI1, COASY, PPA1, FANCD2, HNRNPA1, BUB1B, ANK1, TAPBP, CTSC, POU2F3, PEAR1, PHGDH, RHAG, BMP1,
JUN, PRKN, PTGDR2, PTPA, PAOX, PTGDR, DAD1, MYLK, NPTXR, PDSS1, CILK1, DCXR, USF2, CLPS, BBOX1, TRPV5, PRODH, PRSS21, HNRNPDL, CAT, TRPV6, FTO, AOX1, MDH2, HMX1,
MDH1, FOXG1, YME1L1, UBE2S, HMGCR, LOX, INA, COMT, GLO1, HNRNPC, ALPP
